Oncostatin-M-specific receptor beta (OSMR)
Therapeutic Target Database, literature-reported target

Gene: OSMR
Synonyms: Oncostatin-M-specific receptor subunit beta; OSMRB; Interleukin-31 receptor subunit beta; IL-31RB; IL-31R-beta; IL-31R subunit beta; IL-31 receptor subunit beta
Class: Cytokine receptor
Function: Binds IL31 to activate STAT3 and possibly STAT1 and STAT5. Capable of transducing OSM-specific signaling events. Associates with IL31RA to form the IL31 receptor.

Drugs by highest clinical status
Phase 1: Vixarelimab
